Organism: Mus musculus
Source: DoRothEA, low-confidence levels D and E
Confidence scale: A (highest, curated) to E (lowest, predicted from motifs or co-expression)

Confidence D, positive mode of regulation (10):
Ada Cldn2 Dsc2 Irf2bp2 Krt20 Pcna Postn Pparg Ptgs2 Tbp

Transcription factor: Cdx1 (caudal type homeobox 1)
